# hemi-methylated DNA-binding (GO:0044729)

Organism: Mus musculus
Source: miEAA, GO Annotations indirect mature

microRNAs (5):
- mmu-miR-124-3p
- mmu-miR-181a-5p
- mmu-miR-26a-5p
- mmu-miR-7578
- mmu-miR-9-5p
